RP11-96D1.7
Homo sapiens, miEAA, NPInter mature

microRNAs (2):
hsa-miR-301b-3p, hsa-miR-301a-3p
